potassium ion homeostasis
Dictyostelium discoideum, Gene Ontology annotations

Any process involved in the maintenance of an internal steady state of potassium ions within an organism or cell.

Identifier: GO:0055075
Parent terms: is a monoatomic cation homeostasis; is a inorganic ion homeostasis
Child terms with annotated genes: intracellular potassium ion homeostasis (3)
Aspect: biological process
Evidence codes: IEA electronic annotation

Genes annotated directly: involved in, IEA (5):
DDB_G0283985, DDB_G0292162, DDB_G0291720, DDB_G0291722, DDB_G0291758

Further genes annotated to more specific terms (3):
ionA, DDB_G0292412, DDB_G0267924
